Organism: Homo sapiens
Source: miEAA, miRTarBase mature

microRNAs (3):
hsa-miR-181b-5p, hsa-miR-375-3p, hsa-miR-423-3p

microRNA set: CIP2A
